GO term: peptidyl-proline di-hydroxylation
Species: Schizosaccharomyces pombe
Database: Gene Ontology annotations
Description: The modification of peptidyl-proline to form trans-2,3-cis-3,4-dihydroxy-L-proline.
Identifier: GO:0018188
Parent terms: is a peptidyl-proline hydroxylation
Aspect: biological process
Evidence codes: IDA direct assay

Genes annotated directly (1):
- ofd1 (2-oxoglutarate and Fe(2+) dioxygenase domain-containing protein 1): involved in, IDA PMID:24550462
